Organism: Homo sapiens
Source: miEAA, GO Annotations indirect mature

microRNAs (40):
- hsa-miR-1273h-5p
- hsa-miR-149-3p
- hsa-miR-204-3p
- hsa-miR-24-3p
- hsa-miR-26a-5p
- hsa-miR-30a-5p
- hsa-miR-30b-3p
- hsa-miR-30b-5p
- hsa-miR-30c-5p
- hsa-miR-30d-5p
- hsa-miR-30e-5p
- hsa-miR-3178
- hsa-miR-3192-5p
- hsa-miR-326
- hsa-miR-329-3p
- hsa-miR-330-5p
- hsa-miR-362-3p
- hsa-miR-3689a-3p
- hsa-miR-3689b-3p
- hsa-miR-3689c
- hsa-miR-383-3p
- hsa-miR-4284
- hsa-miR-4314
- hsa-miR-4646-5p
- hsa-miR-4728-5p
- hsa-miR-514a-5p
- hsa-miR-570-3p
- hsa-miR-6089
- hsa-miR-610
- hsa-miR-619-5p
- hsa-miR-6506-5p
- hsa-miR-6779-5p
- hsa-miR-6780a-5p
- hsa-miR-6785-5p
- hsa-miR-6799-5p
- hsa-miR-6883-5p
- hsa-miR-7106-5p
- hsa-miR-7977
- hsa-miR-8485
- hsa-miR-889-3p

microRNA set: nucleotide transport (GO:0006862)
